microRNA set: Defective ALG14 causes congenital myasthenic syndrome (ALG14-CMS)
Species: Homo sapiens
Database: miEAA, miRPathDB Reactome mature

microRNAs (1):
hsa-miR-526b-5p
